bHLH transcription factor binding
Homo sapiens, Harmonizome dataset GO Molecular Function Annotations 2023

Interacting selectively and non-covalently with any of the basic Helix-Loop-Helix (bHLH) superfamily of transcription factors, important regulatory components in transcriptional networks of many developmental pathways. (Gene Ontology, GO_0043425)

Link: http://amigo.geneontology.org/amigo/term/GO:0043425
Set type: molecular function
Association: gene-molecular function associations from curated gene annotations
Measurement: association by literature curation

Genes (23):
- ASCL1 (achaete-scute family bHLH transcription factor 1)
- BHLHE40 (basic helix-loop-helix family member e40)
- BHLHE41 (basic helix-loop-helix family member e41)
- CREBBP (CREB binding lysine acetyltransferase)
- FHL2 (four and a half LIM domains 2)
- FIGLA (folliculogenesis specific bHLH transcription factor)
- FOXH1 (forkhead box H1)
- HAND1 (heart and neural crest derivatives expressed 1)
- ISL1 (ISL LIM homeobox 1)
- KDM1A (lysine demethylase 1A)
- LMO2 (LIM domain only 2)
- MAP3K10 (mitogen-activated protein kinase kinase kinase 10)
- PSG1 (pregnancy specific beta-1-glycoprotein 1)
- PSMD9 (proteasome 26S subunit, non-ATPase 9)
- SCX (scleraxis bHLH transcription factor)
- SIRT1 (sirtuin 1)
- SMAD3 (SMAD family member 3)
- TCF12 (transcription factor 12)
- TCF21 (transcription factor 21)
- TCF3 (transcription factor 3)
- TWIST1 (twist family bHLH transcription factor 1)
- USF1 (upstream transcription factor 1)
- USF2 (upstream transcription factor 2, c-fos interacting)
